Compound: PD002190
Species: Homo sapiens
Database: Probes & Drugs

Targets (8):
- ALDH1A1 (aldehyde dehydrogenase 1 family member A1): biochemical pActivity 4.6
- CYP3A4 (cytochrome P450 family 3 subfamily A member 4): biochemical pActivity 4.6
- GLA (galactosidase alpha): biochemical pActivity 4.35
- HPGD (15-hydroxyprostaglandin dehydrogenase): biochemical pActivity 4.6
- HSD17B10 (hydroxysteroid 17-beta dehydrogenase 10): biochemical pActivity 4.6
- KDM4E (lysine demethylase 4E): biochemical pActivity 4.55
- RORC (RAR related orphan receptor C): biochemical pActivity 4.95
- SMN1 (survival of motor neuron 1, telomeric): biochemical pActivity 4.9
